# double-stranded RNA binding

Organism: Candida dubliniensis CD36
Source: Gene Ontology annotations
Aspect: molecular function
Evidence codes: IEA electronic annotation

Binding to double-stranded RNA.

Genes annotated directly (2):
- CD36_70540 (threonylcarbamoyladenylate synthase): enables, IEA
- DCR1 (ribonuclease III): enables, IEA

Identifier: GO:0003725
Synonyms: dsRNA binding
Parent terms: is a RNA binding
